arthritis
Homo sapiens, Harmonizome dataset GAD Gene-Disease Associations

Arthritis (from Greek arthro-, joint + -itis, inflammation; plural: arthritides) is a form of joint disorder that involves inflammation of one or more joints. (Experimental Factor Ontology, EFO_0005856)

Set type: disease
Association: gene-disease associations curated from genetic association studies
Measurement: genetic association by data aggregation from genome-wide association and other genetic association studies

Genes (56):
- A2M (alpha-2-macroglobulin)
- ACE (angiotensin I converting enzyme)
- CARD8 (caspase recruitment domain family member 8)
- CCL2 (C-C motif chemokine ligand 2)
- CD44 (CD44 molecule (IN blood group))
- CRH (corticotropin releasing hormone)
- CTLA4 (cytotoxic T-lymphocyte associated protein 4)
- CYP1A1 (cytochrome P450 family 1 subfamily A member 1)
- FCGR2A (Fc gamma receptor IIa)
- FCGR2B (Fc gamma receptor IIb)
- FCGR3A (Fc gamma receptor IIIa)
- FCGR3B (Fc gamma receptor IIIb)
- HFE (homeostatic iron regulator)
- HLA-B (major histocompatibility complex, class I, B)
- HLA-DQA1 (major histocompatibility complex, class II, DQ alpha 1)
- HLA-DQB1 (major histocompatibility complex, class II, DQ beta 1)
- HLA-DRB1 (major histocompatibility complex, class II, DR beta 1)
- ICAM1 (intercellular adhesion molecule 1)
- IFNA1 (interferon alpha 1)
- IFNG (interferon gamma)
- IL10 (interleukin 10)
- IL11RA (interleukin 11 receptor subunit alpha)
- IL12A (interleukin 12A)
- IL15 (interleukin 15)
- IL1A (interleukin 1 alpha)
- IL1B (interleukin 1 beta)
- IL1R1 (interleukin 1 receptor type 1)
- IL1RN (interleukin 1 receptor antagonist)
- IL2 (interleukin 2)
- IL3 (interleukin 3)
- IL4 (interleukin 4)
- IL4R (interleukin 4 receptor)
- IL6 (interleukin 6)
- IRF1 (interferon regulatory factor 1)
- LTA (lymphotoxin alpha)
- MBL2 (mannose binding lectin 2)
- MEFV (MEFV innate immunity regulator, pyrin)
- MICA (MHC class I polypeptide-related sequence A)
- MMP1 (matrix metallopeptidase 1)
- MMP2 (matrix metallopeptidase 2)
- MMP3 (matrix metallopeptidase 3)
- NLRP3 (NLR family pyrin domain containing 3)
- PARP1 (poly(ADP-ribose) polymerase 1)
- PYCARD (PYD and CARD domain containing)
- SLC11A1 (solute carrier family 11 member 1)
- SOD2 (superoxide dismutase 2)
- STAT6 (signal transducer and activator of transcription 6)
- TAP1 (transporter 1, ATP binding cassette subfamily B member)
- TAP2 (transporter 2, ATP binding cassette subfamily B member)
- TIMP1 (TIMP metallopeptidase inhibitor 1)
- TNF (tumor necrosis factor)
- TNFRSF17 (TNF receptor superfamily member 17)
- TNFRSF1A (TNF receptor superfamily member 1A)
- TNFRSF1B (TNF receptor superfamily member 1B)
- TPMT (thiopurine S-methyltransferase)
- VDR (vitamin D receptor)
